# RO5067310-000

Organism: Homo sapiens
Source: Probes & Drugs

Targets (10):
- GRK2 (G protein-coupled receptor kinase 2): inhibitor; biochemical pActivity 5.64
- MAPK14 (mitogen-activated protein kinase 14): biochemical pActivity 8.7
- MAPK10 (mitogen-activated protein kinase 10): inhibitor; biochemical pActivity 6.37
- AKT1 (AKT serine/threonine kinase 1): inhibitor; biochemical pActivity 5.76
- MAPKAPK2 (MAPK activated protein kinase 2): inhibitor; biochemical pActivity 8.49
- MAPK9 (mitogen-activated protein kinase 9): inhibitor; biochemical pActivity 6.58
- MAPK12 (mitogen-activated protein kinase 12): biochemical pActivity 8.7
- MAPK11 (mitogen-activated protein kinase 11): biochemical pActivity 8.7
- MAPK13 (mitogen-activated protein kinase 13): biochemical pActivity 8.7
- MAP2K3 (mitogen-activated protein kinase kinase 3): inhibitor; biochemical pActivity 5.75
